positive regulation of renal water transport
Gallus gallus, Gene Ontology annotations

Any process that activates or increases the frequency, rate or extent of renal water transport.

Identifier: GO:2001153
Parent terms: is a positive regulation of transport; is a positive regulation of multicellular organismal process; is a regulation of renal water transport
Regulates: positively regulates renal water transport
Aspect: biological process
Evidence codes: IEA electronic annotation

Genes annotated directly (1):
- INPP5K (inositol polyphosphate-5-phosphatase K): involved in, IEA
